Organism: Homo sapiens
Source: Harmonizome dataset HPA Tissue Protein Expression Profiles (part 2 of 2)
Set type: tissue
Association: protein-tissue associations by differential expression of protein across tissues
Measurement: protein expression by immunohistochemistry

Low expression, continued:
MYOD1, LRRC46, MIER2, PUS7, C1QBP, ZBED2, OGA, ZFP36L2, SCFD2, JPT1, MGA, NCOA1, ZFP41, TSC22D2, ZNF521, PDCD11, PHF5A, PCDHA4, SLC35B3, TYSND1, SYNE4, PGBD3, ERCC6-PGBD3, SPATA32, NANS,
KMT2A, ZNF133, DDX3X, HPF1, SMARCC2, KCNIP4, TMEM222, CCDC40, ZNF195, NT5DC2, SCYL3, CCDC12, TMEM61, ITGB3BP, ABCB8, KLHDC3, ATP6V1G1, SUPT3H, CEP20, PRR15L, AADACL4, DNM2, LRRC4C, EPSTI1, RRP8,
ILK, CPN2, ATP6AP2, BPNT1, LOC102723452, METTL13, DDX20, NFE2L1, PLPP4, MGP, AFAP1L1, DPP9, TSG101, CKS2, DOCK8, INSM2, TTLL9, PARD6B, GPR153, PTGER4, PPP4R1, U2AF1L4, TMEM119, ZBTB8A, ILF3,
ILF2, IL1R2, S100A1, ASB10, C1GALT1, TTLL13, STMN1, PATZ1, COPS9, MTMR12, SPATA33, MZT2A, MZT2B, TXNL1, KYAT3, NXT2, STAG2, LIPI, TRADD, METTL25B, ELF2, AGK, CD9, NIFK, CD300A,
PYHIN1, KARS1, ADIG, TRIB3, EFCAB6, LIMK2, LINC01555, UBA7, MROH9, SMIM23, TSHZ1, MRPS26, DHFR, HK1, MECOM, ST7-OT4, CIAPIN1, FHIP2B, EIF4E, DLEC1, SELENOH, EMID1, HERPUD2, DOCK3, AFG2A,
OTUB1, ZNF76, TCP11L2, MRPL15, MUL1, BLNK, CARF, ZSWIM8, SH3PXD2B, USP5, NAPA, EPRS1, LSM11, KCNJ13, IQCE, LEKR1, METTL14, PBX3, TRIR, ZFP36, ARFGEF3, FOXP1, TRIM42, RPS6KA5, ARHGEF11,
SGSM2, NUP155, ZNF71, EIF2B5, PIK3C2A, DHX9, EXD3, MARK4, USP16, FOXQ1, SMIM14, CENPL, ENTPD4, GRAP, CKS1B, WHR1, MIR3064, MAK16, MINAR2, KIFC1, MACF1, GNB5, DDX21, PFN2, FASLG,
PARP6, C1orf162, STK32B, CORO2B, CDK2AP1, SIRT7, DCLK3, PABPC1, DDX55, CALN1, LRRK1, CALCOCO2, EIPR1, TMEM121, CDC26, AFF2, PAIP2, DDIAS, SLC35F6, ADM2, TGIF2LY, THUMPD1, LST1, WDR44, IGF2BP2,
PNPLA4, CATSPERZ, FCAR, WRN, INTS6, PEX5, ISX, CRYBA2, DPPA5, DKK2, MAP2K5, IFT22, SHARPIN, MTRR, PPP2R5C, LOC102725513, SUDS3, NCKAP1, SUCO, RET, MRPL57, C6orf89, NMNAT3, TBC1D31, UBR3,
RNF31, RPS16, OXSM, MOB1A, MOB1B, VWA8, NUDT9, C1orf52, CAGE1, LRRC49, TRPV4, GALNT14, MYO5A, TBX2, ANAPC2, COMTD1, KLK10, SUMO4, LRRC63, TBPL2, TMEM196, MORF4L2, RBBP5, RIMS1, LRBA,
CDCA2, TRARG1, EXOSC4, LOC102724038, MOB4, FAM50A, PUS7L, CLEC4D, TUSC1, CIB2, TFG, DMP1, HAT1, FES, AP2B1, TPRN, TMEM223, MINK1, DIRAS1, RPS20, TSTD1, CES2, DOP1B, TSLIG3A, HOXA4,
TCF12, DRC2, RPS6KA1, FKBP5, GDF6, SRCAP, EIF2AK2, TNPO3, FER, WDR48, OCRL, KPNB1, OSBP, SLX9, COPS7A, OSGIN2, CSNK1D, RBFA, SLC9A9, GJB6, GOLGA6L4, CASP16P, WBP1L, RPS3A, POC1A,
MAGOH, DAZAP1, SAP18, STXBP4, SP100, LOC102724204, DUSP22, THYN1, STARD10, LAGE3, SH3BP1, INTS12, SREBF2, PSMA5, WDPCP, DUT, RPL21, PPP2R5B, SQSTM1, PHF8, CDYL, EEF1AKMT2, FOXJ2, LYLDT1, FRMPD4,
PJA2, MC4R, GDAP1, ACTR3, GCNT2, ZDBF2, ZNF582, CAPN6, GLTP, ZNF678, CDYL2, PPM1L, GREM2, GPD2, NABP2, PRKAB1, FRMD8, RAPGEF1, SNX29, MKKS, TMA16, CCNT2, KCTD7, MX1, FRZB,
SRSF6, PES1, LAMA1, ROMO1, TAF7, TMEM150A, NLE1, ZFP30, DGKH, MAD2L2, TTBK2, LAMTOR4, ASIC2, GPX3, RPL4, SIRAL2, HDHD5, IRAK4, TCL1B, SORCS1, TPST1, YIPF6, FN3K, ABTB2, ATP8B2,
PABPN1L, SECTM1, PGBD1, MRPL36, OR2T11, C12orf76, FLJ32790, PRKD2, AXIN1, RNF19B, CAPZA2, POLD2, RPL3, STX10, MAGOHB, MEPCE, PRPF3, ZNF613, RTL3, CASP9, TRIP11, CLSTN1, RALGAPA1, ARL6IP6, TOM1,
VEZF1, GDAP2, LRRC10, ADGRF1, NOSTRIN, NRARP, EFCAB3, TIMM50, RABGGTA, PDK2, GNG5, LRRC73, COQ8A, CLIP3, MBNL1, TUBG2, GJA9, FAAP100, ANAPC1, MEPE, TRMT10C, HUWE1, PPP6C, TSPYL4, PKNOX2,
CASP12, NFKBIB, THOC6, ZCCHC10, RALBP1, CABP1, HSPE1-MOB4, TSSC4, PUM1, SLCO4A1, RPS4Y1, RPS4X, SLIT2, TGIF1, MROH1, TXLNA, BPNT2, DENND6B, TDRP, GRN, KTN1, TSHZ2, ZNF516, OPTN, TTC33,
ALKBH5, RASD1, ATP2C2, CCDC77, GPN1, AGMO, CFAP300, ZDHHC18, HNRNPA0, ZNF740, MCF2, ISM1, MYRF, CELSR2, DLX5, GPR174, NHP2, ZFPL1, HAND1, ERMP1, LOC113230, THOC7, PUS10, SCAMP4, ANP32A,
KDM2A, DYNC1I2, DGKA, PARPBP, TOX, ZNF436-AS1, RUFY4, EPB41L4B, PLCG2, RAP1GAP2, OTUD6A, ADAM9, AASDHPPT, SLC30A5, HUNK, BMI1, NAV2, H2BC18, GOLGA8R, GOLGA8N, LRCH3, JCAD, TMED8, CEP70, PRKD1,
GNAI2, TRIM52, NUSAP1, TAF6, ETV5, NHSL1, MRPL14, TMEM39B, NTPCR, DNAJC27, TIMP2, PPP1R37, OTUD4, ZNF518B, ENC1, SLC16A14, NYAP2, ZSCAN9, PLPPR3, DHX8, NUP93, HINT3, GABRG3, IGLL5, KDM4E,
CHP2, KIN, DAAM2, BSX, AKAP17A, HTR1D, KNTC1, ATXN2, MAGEB4, OXTR, WFDC1, CKAP4, SLC9D1, CRABP1, FRMD5, LRRC8B, SLC11A1, PRPF40A, FRMD4B, MYO9B, VPS8, FAM9B, VCF1, TMC5, NPB,
SLC16A12, TM7SF3, TRIM40, GAK, CHD1L, FOXP4, ZNF219, OTUD6B, PDK1, BCL7B, ZKSCAN8, UBL4B, NR1D2, ABCC9, RSF1, PPIE, NBEA, ZNF687, CFAP53, NCAM2, JSRP1, CYREN, CDC73, GAD2, PRKACA,
RWDD4, CEP290, MIR4738, PITRM1, RPL9, NPRL3, CHRM2, CCS, CCDC148, TLK1, NUDT16, BCAT1, TBC1D22B, IL32, RPL30, AFG3L2, WNT10A, CLPX, PALM, OTUD3, NUDT1, MORN5, SF1, KLC3, GORASP2,
IGBP1, NLRX1, SHLD1, PRKCH, LONP1, PRPS1, NR3C2, CST3, NPS, CIT, POGK, HSDL2, SSMEM1, CATSPERT, CASC3, MPHOSPH9, LAMB4, MZF1, PTHLH, ASH2L, LRRC47, ZC3H4, ARHGAP22, RPS6KA2, LIMA1,
ZNF268, CLIP2, CBX5, CCDC167, H4C16, MAP1S, COPS4, INIP, MROH2A, NOMO1, PASK, UBD, GRPEL1, POC5, BIK, BOD1L1, ZSWIM1, IRX1, OIT3, MAPK9, CFAP52, SHOC2, GTSF1, GPC1, GFM1,
PSMD13, ITPRIPL1, SETD2, TRERF1, RFC4, RBM18, PCOLCE2, ELF1, SNAPIN, TCN1, GATA4, FAM221B, TSPAN33, NPHS1, ADCY1, TMEM116, KAZN, HNRNPC, FAM180A, CDK5RAP2, SMDT1, PLXNB2, PSMD10, NUP188, MSANTD2,
MYO5C, DHX58, DDX47, STARD4, LAMTOR2, CLIC1, SMARCE1, MRM3, ARMC9, ATP10A, FHIP1B, HIP1, LARP1, RBM26, CSDE1, ERLN, UQCC6, PEX13, DPM1, HDAC3, GOLPH3, TGFA, GSPT2, RPLP0, TFDP2,
BICRAL, PRKCD, MED26, PPIB, NSMCE4A, MICAL1, SNX21, SETD9, PRMT2, TMEM87A, UFC1, ZBTB21, MRPL39, BOLA1, ARSK, TYW3, NEURL1B, RFX3, NDUFB1, HLA-E, NRSN1, CLHC1, POLR3C, RFC3, ZNF688,
CXCL12, MRPL4, TINAG, MRPS15, GRM1, EIF4EBP1, FOXN1, EIF3K, ECSIT, NAA25, PPP2CA, SYK, DONSON, SNX18, PNPT1, ENTPD6, NOG, AGBL4, DRAM1, USP7, BMP1, C10orf62, FRAS1, CEP192, NPPC,
DAAM1, RTL9, TRIM21, ADAMTS5, ZNF81, NSF, TXN, MPL, B2M, CAMK2G, MGME1, HNRNPR, FAM217A, DEPDC1, HFE, CAMK1D, SLC16A7, TMX1, GPR62, ZNF345, MTMR10, TRMT6, MBIP, SOBP, RUVBL2,
RNF126, ZC2HC1A, PHF21A, GUK1, SARS1, TAF1A, TLN2, MIA3, COL25A1, VSTM5, ARHGEF25, WDR3, RASSF9, CDV3, GPRASP2, USP12, USP46, PTCH2, FADD, NACC2, MRAP, STK33, LINC01600, ANKRD6, LINC01164,
EVI5L, MPP7, TRNAU1AP, RBM4B, SKA2, NCOA6, MACROD2, KANSL2, CIP2A, LRRC74B, ADAM23, CDC7, TYW1, LARP7, DYRK1A, RRAS, PCDHB14, ANK3, CCDC110, MED4, HMCES, ALDH18A1, METTL27, LINC01549, ZNF350,
ZNF211, SLC35A2, PXT1, CUL4B, EIF4EBP2, WASL, STX6, KDM6A, SND1, MFAP3L, ABHD11, ARID3A, ZBTB44, SGK1, TRIML2, CDKAL1, WSCD2, IKBIP, GIN1, LRCH1, LOC102724825, EIF2AK1, MAGED2, GOLGB1, PTK2B,
TMEM108, TM9SF4, ADO, LOC100506713, MRPS24, CETN2, PHF12, IRF2BP1, BAG2, TBL1Y, IPCEF1, CHM, GID4, CES4A, SF3B2, PPP1CA, KIAA0319L, PYGO2, SCN3A, RNF38, PRAME, IGSF11, MAFF, OR5A2, GPR108,
CGGBP1, JUND, IGF2, GPR150, IQSEC1, EIF4A3, THSD7B, GJA1, ALKAL1, CDC42SE1, RER1, SVBP, YY1, INTU, TCEAL7, PEX16, ZBTB45, MX2, PPP1R14D, TUBB2B, TOP3A, PAPOLG, RAB14, SLC5A11, SLC30A6,
PEA15, SMCO2, AKAP1, PRKRIP1, LHFPL4, ZNF326, GID8, TADA2B, ARL5A, ARL5B, NFATC4, CDKN1C, PDPK1, ARFGAP1, SMCHD1, STARD6, SNORC, KMT5C, CEP295NL, CSRP1, CSRP2, LAS1L, KRT80, ARFRP1, ZNF296,
NOP10, MAP4, STK17B, SKA3, NPY5R, WHAMM, LINC02693, CCDC6, TUBB1, PPHLN1, LRWD1, CAMK1G, GBF1, IQUB, NANP, CSTF1, MRPL3, USP28, BORCS5, NDFIP2, PHLDB2, CHRD, FAM20A, RBM19, RPIA,
CDC25B, SH3BP4, DCUN1D2, PRICKLE3, LTBP4, TNIP2, CRACD, TNS3, SLC1A5, APBA1, MRPS2, KPNA3, SACK1B, MYEF2, TMEM248, OXA1L, PEX26, KANK1, MAN1A2, STX19, MRTFA, CHAMP1, STIP1, SF3B3, DLL3,
PCNA, FANCG, TGFBR3, DUOXA1, SOCS4, MIRLET7BHG, PPFIA1, RFX5, TUBB6, TUBB3, MMP3, ARID4B, OR13D1, EDA, DNAL4, NAPG, COLGALT2, CPSF3, ASMTL, CACNB4, ADGRG7, PNRC2, GALNT7, LRRN4CL, FAM186A,
PDE1C, SETDB1, EFCC1, NLRP4, PLAGL2, AJM1, ZBTB17, PMVK, RPL13, IGF2BP3, FBXO27, USF1, ABHD6, CARS1, MTG2, WDR64, KANSL1L, MKRN3, SNX7, STK39, HSP90B1, C15orf32, C14orf93, KLHDC10, MMP16,
C11orf24, AIP, C19orf38, GRK3, PI4K2B, LENEP, ABL2, ZNF276, NFATC2, MAML3, PELO, KAT7, MRPL11, ZNF774, MSX2, LRRC45, TNFSF15, MAZ, TIMMDC1, FHIP1A, FAM81A, NTN1, BEND4, TBC1D13, NCSTN,
C19orf18, MCOLN2, FAM107B, NME3, PRR16, PIKFYVE, SIX2, KIF2A, ZFHX3, PLA2G3, MIGA1, STRIP2, MAFB, LOC102723702, CAND2, SETD7, ELK1, OSBPL8, RECQL4, ABCG5, OPTC, LOC101060835, CISH, RPA2, ATL1,
GPC5, TMPPE, CLK4, STYXL2, TET2, SLC1A4, ADAM8, MPG, IQCK, LDLRAP1, ENHO, PRDM2, MIEF2, PMPCA, NUP107, BRD9, SULF2, PHLDA1, CCDC9, SUPT16H, TNRC6B, CARMIL3, XBP1, PPP3R2, PPP3R1,
WDR45, HMOX2, SCN11A, RPL18A, WDR33, WDR55, PDAP1, SLC23A3, TACC3, RIPPLY3, MDH1B, WDR75, ERH, YTHDF2, PTPN4, TLE2, GIMAP5, COBL, PROKR2, TRIM35, ADGRG5, TMEM263, PADI3, SMAD4, KHDRBS1,
MCCD1, TBC1D4, ZFY, OR4C3, STARD8, TOMM20, RNF157, CLCA4, C9orf163, NFKB2, TMTC3, NID2, GSG1L, ZNF554, KCNJ2, CDON, OR51Q1, STAT2, MRPS14, CCDC83, SORBS2, WRAP73, SH2D3A, PKM, SALL3,
COLEC11, IQCJ, IL4I1, LRRC27, GRIPAP1, PLA2G2A, EFCAB12, NTAQ1, PRPF18, PFKM, SNRPB, BTBD10, TANGO2, GPATCH2L, PROSER2, TMEM184B, POLR1A, NASP, YARS1, LILRB5, API5, PCDH12, GPRIN2, CEP97, PIDD1,
OTOP2, TLE1, KLHL20, HSPA2, MRC2, L3MBTL3, GIMAP1, ADAMTS10, ASIC4, PRICKLE4, ARHGEF18, TCOF1, IL18RAP, CEP128, RIGI, SMARCA2, RBM27, CCNJL, SPATA24, IRAK3, PPIL2, PARP14, RERG, RGS7, PSME4,
MSL3, C1orf216, NSG1, TGDS, PHF19, NOL4L, AACS, ALAS1, WDR11, MOSPD2, RTL8B, RTL8A, RTL8C, NAPB, FOXM1, COL24A1, ZNF282, C19orf12, LRPPRC, WFIKKN2, CHTOP, SLC2A10, RGCC, EEF1E1, ELMO2,
PPWD1, ASAP2, CNTN6, IL7R, KMT2D, PDE8B, TES, TUBB4B, LMNB2, CACYBP, SYNGR2, TOPORS, NME8, TULP2, SAV1, PLCXD2, CCDC13, RAB3D, SIT1, KLK13, LOC148413, MAPK15, SLMAP, ANAPC15, CASS4,
CYGB, WRAP53, GJD4, RIC8B, CERS6, ATN1, SLC6A8, GEMIN2, GALR2, VAMP4, ATP6V1C1, VASH2, TXNDC15, SERTAD4, HNRNPF, CAPZB, TBATA, DR1, KCTD3, PDCD5, SCN3B, KCNH6, GJD2, DYNC2I1, AP2A2,
ST3GAL2, GFRA2, C5orf24, MAPK3, IL15RA, CXorf38, LMNTD1, GPR45, MIDN, NTF3, ABHD13, SKA1, GABRR2, NEDD8, HTATIP2, BRD7, SPEG, ATP6V0D1, CMSS1, HBS1L, CCDC157, ZNF317, DBT, RPS23, HS1BP3,
RTL10, SYNC, POLE3, ADAMTS18, ZRANB1, C1orf174, SS18, NSL1, RNF135, GTF3A, PAAF1, MSX1, ERP44, METAP1, NXPE3, DHX57, HDGFL3, SLC33A1, FAM76A, SREK1, TBC1D21, TVP23A, MRPS25, COL5A1, WASF1,
HELQ, CDK12, ZIC3, RXRG, PTPRF, ZNF354A, PDGFA, RNF145, CTBP2, WNT9A, EPHA10, MRPL32, VEGFD, ZNF322, SNORA41, RAB41, ST7, ZNF540, FASTKD4, ZBED5, SASH1, CTSB, PIK3R3, WEE1, KRT37,
ZCWPW1, IFNG, TIGD7, CSF1R, SLC5A5, SOCS6, SLC30A9, SCG2, WDR86, PBX2, PPCS, PRRG2, CCNL1, CALHM5, HLA-DPB1, ZNF750, MAP9, CYCS, CORO7, GNL3, DAND5, ZBTB2, SPIDR, PDRG1, NKAP,
MRAP2, LOC102723826, MARK2, SLC71A2, CEBPB, SRRM5, GCSAM, HSFX2, KLK14, RPP30, FTSJ3, WDR18, GANC, RNF8, POTEJ, MEGF6, RECQL, CORO7-PAM16, TBC1D2, MMP25, SNRPD1, DCTN3, CCDC112, BBS4, RIPOR3,
S100PBP, ABRACL, NR1I3, CXCR1, ASB7, SF3B6, DYNC1H1, OPALIN, RAC3, RRS1, RUFY1, TRUB2, OTUD1, TSPAN4, RB1CC1, MKNK2, SSTR1, MPV17L, ZUP1, NECAP2, MOSPD1, BORCS6, REPIN1, NDUFS5, P2RX3,
AHRR, MRPL22, CBFA2T2, ARHGDIA, ANAPC16, TNFRSF9, GLT6D1, MED21, LYG2, LRRC69, MICOS13, BIVM-ERCC5, CSNK1G1, SPATA31D4, SOS1, AZI2, GSC2, RPL39L, KCNE4, IMPDH1, MFSD12, BNIP5, VAPA, DNAJA1, KLHL34,
TMEM168, WDR13, GARIN5B, HSPA14, CTBP1, ALG2, PDE4DIP, SPATA9, BCL9, EEF1D, NMS, C19orf47, DNM1L, H1-5, NEK4, SNRPC, RNF39, ABCF3, ZNF704, PITX3, PSMD2, MRPL17, GRHL2, BRINP3, VSTM4,
ABCC3, NLRP14, RIPK1, STMN4, TERB1, ACVR2B, WAPL, TCHH, TACC1, CCDC160, ADAMDEC1, TENT5A, ANKRD26, CATIP, NHLRC2, VRK3, FIRRM, IFITM5, NRIP1, MYH10, SARS2, GIPC2, GFPT2, TEX35, EHMT2,
GADD45GIP1, GLRX, TMEFF2, RUNDC3A, CAP1, SLC24A3, RASGRF1, LRRC20, CHD7, WDTC1, NUDC, ANKRD27, COPS2, KIF21A, NDEL1, LRFN2, HS6ST3, TNFSF13B, ATP13A3, GPATCH2, EFR3A, ESPNL, ZNF148, MCM3AP, PRR11,
HOOK2, SCAI, RPS21, CUX1, ZNF490, DCPS, ESF1, RNF175, RPS15, GJB5, GPAT4, AFF4, ADGRG3, ASB8, ADPRM, MAPDA, ZFR2, C2orf66, PCDHA2, VTI1A, C1GALT1C1, AXIN2, RNF26, PTPMT1, FMC1-LUC7L2,
HS2ST1, YJU2, PLEKHG5, USP42, DGLUCY, SGTA, NXPE2, MRPS5, VN1R4, CENPU, PIK3R1, SOCS3, ARSB, HADHA, CA11, NCAPG2, WT1, IL1RAP, ATM, IL21R, FBXO33, SEMA3F, FOSL2, WDR46, UBE2K,
PAPSS1, JAML, LOC102723848, LRCH4, MRE11, ENOX1, MYMK, THOC2, RARB, TNFRSF11B, HIC2, DOK1, DEPTOR, NPR3, DIP2C, BCL2L15, NAGK, NQO1, ARHGAP10, GMFG, GMFB, GLCCI1, CFAP92, MRPL20, TERF2IP,
PCMTD2, LOC100996919, ZNF624, CANX, PLK4, C14orf119, MGC39545, C3orf38, THAP7, LRRC66, GRIP1, PRRT3, IFT81, ABCF2, IQCB1, RAD17, FIP1L1, DTX2, ARHGEF35, ERI3, EPHB3, GNAI1, HOXA10, MED20, NSD2,
PHACTR4, PAPOLA, FAM13B, CPSF7, STX16, PGLYRP4, PLEKHA7, ZNF44, ATAD2, DAD1, GAPVD1, LINC01545, PARP1, CIMIP2A, OR8K1, ELP5, MAPK8, ANKRD13D, OTULIN, TTLL7, CNNM4, ERCC6L, MRTO4, CMPK2, KDM6B,
EVA1B, SSX2IP, SOX8, FTO, AAR2, KLF15, TSPAN14, TATDN3, FAM9A, ROCK1, CRTC2, CCDC172, BOD1, BOD1L2, SPATA17, TIFA, ATP23, TENT4A, RAVER1, NXF5, ZNF550, CLRN3, TIMP3, ARHGAP32, JRKL,
EIF3E, FERRY3, RRM1, SULF1, ATMIN, GPT2, PDXDC1, C1orf141, CFAP161, ABCC10, POMT2, SMAGP, NDUFB3, OSGEP, TCERG1, TM2D1, CCNC, TFAP2D, YARS2, ZNF30, LOC100506302, IMPACT, CLDN15, AURKB, ZRSR2,
GALNT16, CEP72, MCUB, NBEAL2, SUPT5H, IFI44L, ZC3H7B, PANK2, TRAPPC5, GPER1, NUTF2, TEX2, CLEC12B, LAMC2, SLCO5A1, PPP2R2B, CACNB1, DUSP28, PHYKPL, FRMD3, ADCY10, AGBL2, MYCBPAP, FCSK, DZANK1,
POU2AF2, UCHL3, EPAS1, TMEM51, TRIM32, PRIMPOL, MRGPRE, ZFYVE27, SOX7, CBX7, MOSPD3, RRP1B, UGGT2, VBP1, RRM2B, LILRA4, EIF2AK4, SUPT4H1, OSCP1, TREX2, SAC3D1, EPCIP, ZFP3, BROX, MAF1,
CCDC85C, CIAO2B, RPL23, TMIE, MAP3K20, HMGCR, ARFIP2, LRRC17, IFNGR2, EID2B, FUT6, FUT5, FUT3, MND1, CNOT4, GALNT12, CD47, RANGRF, MSN, WNT2, GOLGA7, GOLGA7B, PPP3CA, LRRCC1, ZNF703,
RIC8A, NDUFB5, PEAR1, RIN1, RHOBTB3, CDKN3, KATNA1, ANXA2R, FAM114A2, ZSCAN32, P4HA3, STK24, RPF2, UBXN10, VPS18, PITX1, MESD, SOWAHB, SNHG28, MRPL1, CENPE, PRSS48, SHROOM3, MRAS, MAB21L4,
TTC4, PLAU, DMAP1, MOGAT2, C1orf21, PP2D1, ARL8B, ACAD8, MCRS1, CHMP4B, PRM3, IKZF2, GYS1, RSL1D1, TMEM237, NKAIN2, HDLBP, PNPLA1, CLEC2D, SHISAL2A, UNC13A, ARHGAP44, KPNA5, FAM161A, HAX1,
ZMYM4, AMFR, PRICKLE2, BMX, ACSS1, UCP3, ITPRID1, RRN3, OR51E1, AGO2, SNRPD2, RPAIN, PEAK1, BAIAP2, FCRL5, KIAA0513, MSMP, RALB, ABLIM3, NUDT2, C2CD4B, OR6P1, FSBP, VPREB3, IL4R,
ACER1, RGS6, GPANK1, KCNE5, HDHD2, TM2D3, ADGRE5, UBE2E1, UBE2E3, ZC3H6, ZDHHC23, PLPP6, LINS1, EZR, CRIP3, MSI2, SLC7A5, VCL, BOLA3, EIF2B3, ABHD3, NAT10, C2CD2L, USP37, CD200,
CFAP47

Set: liver
1: A large very vascular glandular organ of vertebrates that secretes bile and causes important changes in many of the substances contained in the blood (as by converting sugars into glycogen which it stores up until required and by forming urea). 2: Any of various large compound glands associated with the digestive tract of invertebrate animals and probably concerned with the secretion of digestive enzymes. (BRENDA Tissue and Enzyme Source Ontology, BTO_0000759)
